GO0001516 prostaglandin biosynthetic process
Homo sapiens, miEAA, miRWalk GO mature

microRNAs (61):
- hsa-miR-99b-5p
- hsa-let-7a-5p
- hsa-miR-193b-3p
- hsa-miR-3934-5p
- hsa-miR-146b-5p
- hsa-miR-28-3p
- hsa-miR-196b-5p
- hsa-miR-132-3p
- hsa-miR-10b-5p
- hsa-miR-128-3p
- hsa-miR-361-5p
- hsa-miR-296-3p
- hsa-miR-149-5p
- hsa-miR-18a-3p
- hsa-miR-760
- hsa-miR-101-3p
- hsa-miR-378a-5p
- hsa-miR-92a-3p
- hsa-miR-32-5p
- hsa-miR-1-3p
- hsa-miR-125b-5p
- hsa-miR-26b-5p
- hsa-miR-186-5p
- hsa-miR-744-5p
- hsa-miR-199a-5p
- hsa-miR-2116-3p
- hsa-miR-1908-5p
- hsa-miR-1301-3p
- hsa-miR-766-3p
- hsa-miR-181a-5p
- hsa-miR-615-3p
- hsa-let-7c-5p
- hsa-miR-125a-5p
- hsa-miR-92b-3p
- hsa-miR-99b-3p
- hsa-let-7b-5p
- hsa-miR-320c
- hsa-miR-451a
- hsa-miR-17-5p
- hsa-miR-335-5p
- hsa-miR-143-3p
- hsa-miR-155-5p
- hsa-miR-326
- hsa-miR-484
- hsa-miR-99a-5p
- hsa-miR-769-5p
- hsa-miR-423-5p
- hsa-miR-124-3p
- hsa-miR-10a-5p
- hsa-miR-320a-3p
- hsa-miR-16-5p
- hsa-let-7e-5p
- hsa-miR-550a-5p
- hsa-miR-26a-5p
- hsa-miR-23b-3p
- hsa-miR-137-3p
- hsa-miR-652-3p
- hsa-miR-196a-5p
- hsa-miR-331-3p
- hsa-miR-708-5p
- hsa-miR-100-5p
